Gene list: mir758
Species: Homo sapiens
Database: Harmonizome dataset GeneRIF Biological Term Annotations
Description: microRNA 758. microRNAs (miRNAs) are short (20-24 nt) non-coding RNAs that are involved in post-transcriptional regulation of gene expression in multicellular organisms by affecting both the stability and translation of mRNAs. miRNAs are transcribed by RNA polymerase II as part of capped and polyadenylated primary transcripts (pri-miRNAs) that can be either protein-coding or non-coding. The primary transcript is cleaved by the Drosha ribonuclease III enzyme to produce an approximately 70-nt stem-loop precursor miRNA (pre-miRNA), which is further cleaved by the cytoplasmic Dicer ribonuclease to generate the mature miRNA and antisense miRNA star (miRNA*) products. The mature miRNA is incorporated into a RNA-induced silencing complex (RISC), which recognizes target mRNAs through imperfect base pairing with the miRNA and most commonly results in translational inhibition or destabilization of the target mRNA. The RefSeq represents the predicted microRNA stem-loop. [provided by RefSeq, Sep 2009] (NCBI Entrez Gene Database, 768212)
Set type: biological term
Association: gene-biological term associations from literature-supported statements describing functions of genes
Measurement: association by literature curation

Genes (3):
TLR7 TLR3 MIR758
